Role of lipid metabolism in C. elegans WP2915
Caenorhabditis elegans, WormEnrichr library WikiPathways 2018

Set type: genes taking part in a curated pathway

Genes (22):
- lips-7 (LIPaSe related;Triacylglycerol lipase)
- daf-16 (Forkhead box protein O)
- lpd-7 (Pescadillo homolog)
- lpd-3 (Bridge-like lipid transfer protein family member 1 C-terminal domain-containing protein)
- sir-2.1 (NAD-dependent protein deacetylase sir-2.1)
- aak-2 (5'-AMP-activated protein kinase catalytic subunit alpha-2)
- sbp-1 (Processed sterol regulatory element binding protein sbp-1)
- fil-1 (Lipase)
- cox-5B (COX5B-domain-containing protein)
- lpd-9 (LiPid Depleted)
- lpd-6 (Brix domain-containing protein)
- kri-1 (FERM domain-containing protein)
- cbp-1 (Protein cbp-1)
- hsp-4 (Endoplasmic reticulum chaperone BiP homolog;Heat shock 70 kDa protein D)
- lpd-8
- par-4 (Serine/threonine-protein kinase par-4)
- lpd-5 (NADH dehydrogenase)
- ctbp-1 (C-terminal-binding protein 1)
- lipl-4 (Lipase lipl-4)
- daf-2 (Insulin-like receptor subunit beta;Protein kinase domain-containing protein;receptor protein-tyrosine kinase)
- mac-1 (Protein mac-1)
- ire-1 (Serine/threonine-protein kinase;non-specific serine/threonine protein kinase)
